positive regulation of calcium ion transport
Homo sapiens, miEAA, miRPathDB GO Biological process mature

microRNAs (1):
hsa-miR-490-5p
